Organism: Gallus gallus
Source: Gene Ontology annotations
Aspect: biological process
Evidence codes: IBA biological aspect of ancestor; IEA electronic annotation

Genes annotated directly: involved in, IBA (7):
DGKB, DGKK, AGPAT1, ABHD8, PRR29, DGKH, DGKI

Genes annotated directly: involved in, IEA (6):
- DGKE (diacylglycerol kinase epsilon)
- DGKQ (diacylglycerol kinase theta)
- GPAT2 (glycerol-3-phosphate acyltransferase 2, mitochondrial)
- LIPH (lipase H)
- LIPI (lipase I)
- PLD1 (phospholipase D1)

Genes annotated directly: involved in, IBA; IEA (6):
ABHD4 AGPAT2 DGKA DGKD DGKG DGKZ

GO term: phosphatidic acid biosynthetic process
The chemical reactions and pathways resulting in the formation of phosphatidic acid, any derivative of glycerol phosphate in which both the remaining hydroxyl groups of the glycerol moiety are esterified with fatty acids.
Identifier: GO:0006654
Synonyms: phosphatidate biosynthesis; phosphatidic acid anabolism; phosphatidic acid biosynthesis; phosphatidic acid formation; phosphatidic acid synthesis
Parent terms: is a phosphatidic acid metabolic process; is a glycerophospholipid biosynthetic process
